Organism: Caenorhabditis elegans
Source: WormEnrichr library Coexpression Predicted GO Biological Process 2018
Set type: genes predicted for the term from their co-expression with genes already linked to it

Genes (200):
aat-5, abts-3, acr-19, acy-1, acy-2, aex-6, amt-3, avr-14, avr-15, C01C4.3, cab-1, cal-4, camt-1, cat-1, ccb-1, cccp-1, cdk-14, cdka-1, ceh-18, ceh-24, cha-1, cho-1, cka-2, ckk-1, ckr-2,
clip-1, cmk-1, cpna-4, cpna-5, daf-37, daf-38, daf-5, dat-1, dgk-1, dlk-1, dop-1, dop-2, dop-3, dop-5, dyc-1, dyn-1, eat-4, egl-2, egl-21, egl-3, egl-36, egl-47, egl-8, F10E7.9, F21D12.3,
F54C9.7, flp-1, flp-11, flp-12, flp-16, flp-18, flp-20, flp-21, flp-22, flp-3, flp-7, flp-8, flp-9, frm-3, gar-1, gar-2, gar-3, gbb-1, gbb-2, glc-3, glc-4, glr-5, gnrr-4, gpa-14, gpa-2,
gpa-3, gpa-7, gpc-1, gpcp-1, hif-1, ida-1, ins-1, ipp-5, jnk-1, jph-1, K09E9.4, kcc-2, kcnl-2, kin-1, kin-2, kin-29, klu-1, klu-2, kvs-1, lgc-30, lgc-38, lgc-39, lgc-46, lgc-50, lgc-55,
lgc-56, lgc-57, lgc-58, lin-18, lite-1, lron-14, M03C11.1, madd-4, marc-5, mec-1, mec-18, mec-2, mec-4, mec-9, mef-2, mgl-2, mgl-3, nac-3, nca-2, ncx-4, nhr-6, nlp-1, nlp-14, nlp-7, npr-16,
npr-18, npr-27, npr-28, npr-3, odr-3, pde-1, pde-3, pde-4, pdfr-1, pkc-1, pkc-2, plc-1, ptl-1, qui-1, rab-3, rab-37, ras-1, rbf-1, rga-6, rimb-1, sad-1, saeg-1, sbt-1, scd-2, sem-4,
ser-4, slo-2, snf-11, sng-1, snt-1, snt-3, snt-4, snt-5, snt-7, sod-4, sol-1, sta-1, syd-1, tag-180, tax-6, tbc-16, tbc-8, tom-1, tpa-1, trk-1, trp-1, trp-2, twk-17, twk-29, twk-43,
twk-7, tyra-3, ubc-17, ubc-21, unc-10, unc-103, unc-104, unc-13, unc-14, unc-17, unc-18, unc-2, unc-25, unc-36, unc-41, unc-43, unc-47, unc-49, unc-58, unc-64, unc-7, unc-77, unc-79, unc-80, unc-9

Gene list: positive regulation of defecation (GO:2000294)
